Organism: Sus scrofa
Source: Gene Ontology annotations
Aspect: biological process
Evidence codes: IBA biological aspect of ancestor

Genes annotated directly: involved in, IBA (4):
- LIN7A (lin-7 homolog A, crumbs cell polarity complex component)
- LIN7B (lin-7 homolog B, crumbs cell polarity complex component)
- MYCBP2 (MYC binding protein 2)
- PDZD11 (PDZ domain containing 11)

GO term: regulation of synaptic assembly at neuromuscular junction
Any process that modulates the frequency, rate or extent of synaptic assembly at neuromuscular junctions.
Identifier: GO:0008582
Parent terms: is a regulation of developmental growth; is a regulation of synapse assembly; is a regulation of neuromuscular junction development
Regulates: regulates synaptic assembly at neuromuscular junction
